Organism: Mus musculus
Source: miEAA, miRBase Pubmed precursor

microRNAs (44):
- mmu-mir-1306
- mmu-mir-1927
- mmu-mir-1928
- mmu-mir-1929
- mmu-mir-1930
- mmu-mir-1931
- mmu-mir-1932
- mmu-mir-1933
- mmu-mir-1934
- mmu-mir-1936
- mmu-mir-1938
- mmu-mir-1941
- mmu-mir-1942
- mmu-mir-1943
- mmu-mir-1945
- mmu-mir-1946a
- mmu-mir-1946b
- mmu-mir-1947
- mmu-mir-1948
- mmu-mir-1949
- mmu-mir-1950
- mmu-mir-1951
- mmu-mir-1952
- mmu-mir-1953
- mmu-mir-1954
- mmu-mir-1955
- mmu-mir-1956
- mmu-mir-1958
- mmu-mir-1960
- mmu-mir-1961
- mmu-mir-1962
- mmu-mir-1963
- mmu-mir-1964
- mmu-mir-1966
- mmu-mir-1967
- mmu-mir-1968
- mmu-mir-1969
- mmu-mir-1970
- mmu-mir-1971
- mmu-mir-669l
- mmu-mir-669m-1
- mmu-mir-669m-2
- mmu-mir-669n
- mmu-mir-669o

microRNA set: 18849523
